Organism: Candidozyma auris
Source: Gene Ontology annotations
Aspect: molecular function
Evidence codes: IEA electronic annotation

Genes annotated directly (1):
- B9J08_001675: enables, IEA

GO term: 5' overhang single-stranded DNA endonuclease activity
Catalysis of the hydrolysis of ester linkages within 5' overhang single-stranded deoxyribonucleic acid by creating internal breaks.
Identifier: GO:1990601
Synonyms: 5' overhang single-stranded DNA endodeoxyribonuclease activity
Parent terms: is a single-stranded DNA endonuclease activity
